# positive regulation of granulocyte differentiation

Organism: Macaca mulatta
Source: Gene Ontology annotations
Aspect: biological process
Evidence codes: IBA biological aspect of ancestor; IEA electronic annotation

Any process that activates or increases the frequency, rate or extent of granulocyte differentiation.

Genes annotated directly (1):
- TESC (tescalcin): involved in, IBA; IEA

Genes annotated directly: involved in, IEA (5):
HAX1, EVI2B, RUNX1, HCLS1, LEF1

Identifier: GO:0030854
Synonyms: up regulation of granulocyte differentiation; up-regulation of granulocyte differentiation; upregulation of granulocyte differentiation
Parent terms: is a positive regulation of myeloid leukocyte differentiation; is a regulation of granulocyte differentiation
Regulates: positively regulates granulocyte differentiation
Child terms with annotated genes: positive regulation of neutrophil differentiation (1)
